Organism: Danio rerio
Source: FishEnrichr library GO Biological Process 2018
Set type: genes annotated to a Gene Ontology biological process

Genes (51):
- ppm1kb (protein phosphatase, Mg2+/Mn2+ dependent 1Kb)
- ddx3xb (DEAD-box helicase 3 X-linked b)
- golga2 (golgin A2)
- xpo1a (exportin 1 (CRM1 homolog, yeast) a)
- sox11b (SRY-box transcription factor 11b)
- slc7a6os (solute carrier family 7 member 6 opposite strand)
- nes (nestin)
- lamc1 (laminin subunit gamma 1)
- thrab (thyroid hormone receptor alpha b)
- chuk (component of inhibitor of nuclear factor kappa B kinase complex)
- bdnf (brain derived neurotrophic factor)
- znf703 (zinc finger protein 703)
- emx2 (empty spiracles homeobox 2)
- cdipt (CDP-diacylglycerol--inositol 3-phosphatidyltransferase (phosphatidylinositol synthase))
- ascl1b (achaete-scute family bHLH transcription factor 1b)
- foxl1 (forkhead box L1)
- wnt11 (wingless-type MMTV integration site family, member 11)
- her15
- ap1g1 (adaptor related protein complex 1 subunit gamma 1)
- thraa (thyroid hormone receptor alpha a)
- tlcd3ba (TLC domain containing 3Ba)
- macroh2a2 (macroH2A.2 histone)
- zic6 (zic family member 6)
- csf1ra (colony stimulating factor 1 receptor, a)
- nr4a2b (nuclear receptor subfamily 4, group A, member 2b)
- ccsapb (centriole, cilia and spindle associated protein b)
- ap1g2 (adaptor related protein complex 1 subunit gamma 2)
- smc1a (structural maintenance of chromosomes 1A)
- hirip3 (HIRA interacting protein 3)
- hapln1a (hyaluronan and proteoglycan link protein 1a)
- atp1a1a
- lama1 (laminin subunit alpha 1)
- yy1a (YY1 transcription factor a)
- ppm1g (protein phosphatase, Mg2+/Mn2+ dependent, 1G)
- sox11a (SRY-box transcription factor 11a)
- sar1b (secretion associated, Ras related GTPase 1B)
- pogza (pogo transposable element derived with ZNF domain a)
- met (MET proto-oncogene, receptor tyrosine kinase)
- chd3 (chromodomain helicase DNA binding protein 3)
- grhl2a (grainyhead like transcription factor 2a)
- LOC101883217
- nr4a2a (nuclear receptor subfamily 4, group A, member 2a)
- grhl2b (grainyhead like transcription factor 2b)
- chd8 (chromodomain helicase DNA binding protein 8)
- her12 (hairy-related 12)
- emx3 (empty spiracles homeobox 3)
- olig2 (oligodendrocyte lineage transcription factor 2)
- hapln1b (hyaluronan and proteoglycan link protein 1b)
- prnpb (prion protein b)
- si:ch211-269m15
- rps4x (ribosomal protein S4 X-linked)

Gene list: dmbx1a
